BL169 (TP53)
Homo sapiens, Harmonizome dataset NURSA Protein Complexes

Set type: protein complex
Association: protein-protein complex associations by identification of protein in complex recovered using IP-MS
Measurement: protein complex by immuno-precipitation followed by mass spectrometry

Genes (181):
ACTG1, ANO8, API5, ARF4, ARFGAP3, ARFGEF2, ARHGAP1, C4B, CAD, CAND1, CCAR2, CCT2, CCT3, CCT4, CCT5, CCT7, CCT8, CDC42EP4, CHD8, CKAP5, CLASP2, CNOT1, COPB1, CSE1L, CSTF3,
CYFIP1, DAB2, DCTN1, DDB1, DDX17, DDX19A, DDX39A, DDX46, DES, DIAPH1, DMXL2, DNAH9, DNM2, DNM3, DSP, DYNC1LI1, EEF1A1, EEF1A2, EHD4, EIF4A1, EIF4A2, EIF4A3, EIF4G1, EPRS1, EXOC2,
FASN, FEN1, FHL3, FIGNL1, FLNA, FN1, GAPDH, GCN1, GEN1, GLRX3, GMPS, GPN1, GTF2I, GTF3C3, HCFC1, HDAC1, HDAC2, HDLBP, HLTF, HNRNPK, HNRNPLL, HNRNPM, HNRNPU, HSP90AA1, HSP90AB1,
HSP90B1, HSPA1B, HSPA1L, HSPA2, HSPA5, HSPA6, HSPA8, HSPB1, HUWE1, IARS1, IPO9, IQGAP1, IQGAP3, KIF11, KIF2C, KNSTRN, KPNB1, LARS1, LMNA, LTK, MAD1L1, MAGED2, MED1, MIDEAS, MLH1,
MSH2, MSH6, MTMR1, MYH11, MYH9, MYL6, NACC1, NCDN, NDUFV1, NELFB, NES, NIBAN2, NUCLEOLIN, NUDC, NUMA1, OXSR1, PARP1, PCBP1, PCBP2, PCBP3, PDCD10, PDCD6IP, PFKP, PHGDH, POLD1,
POLDIP3, POLR2B, PPP2R1A, PRDX1, PRIMA1, PRPF19, PSME3, PTBP1, RARS1, RBM33, RPA1, RPAP1, RPL21, RPL22, RPS6KA4, RPS8, SAR1A, SBF1, SBF2, SCRIB, SLC46A3, SMC1A, SMC2, SMC3, SMC4,
SNRNP200, STK25, TARBP1, TNPO2, TP53, TRAFD1, TRIM21, TRIM28, TRIP13, TTI1, TTLL1, TUBA1C, TUBA3E, TUBB, TUBB2A, TUBB4B, TUBB6, TUBB7P, TYMP, UBA52, UBE2S, UBE2Z, USO1, USP28, USP9X,
VIM, WDR13, WRNIP1, XPO1, YWHAG, ZNF594
